epidermal cell differentiation
Sus scrofa, Gene Ontology annotations

The process in which a relatively unspecialized cell acquires specialized features of an epidermal cell, any of the cells making up the epidermis.

Identifier: GO:0009913
Parent terms: is a epithelial cell differentiation; part of epidermis development
Child terms with annotated genes: sebaceous gland cell differentiation (1); keratinocyte differentiation (66); hair cell differentiation (18)
Aspect: biological process
Evidence codes: IBA biological aspect of ancestor; IEA electronic annotation

Genes annotated directly (4):
- OVOL1 (ovo like transcriptional repressor 1): involved in, IBA
- OVOL2 (ovo like zinc finger 2): involved in, IBA; IEA
- OVOL3 (ovo like zinc finger 3): involved in, IBA
- SPINK5 (serine peptidase inhibitor Kazal type 5): involved in, IEA

Further genes annotated to more specific terms (85):
A0A287BH52 A0A8W4FDM5 A0A8W4FMX5 ABCA12 ACER1 ADAM9 ANXA1 ASAH1 BCR CASP3 CDH3 CDSN CERS3 CLIC4 CLRN2 DLX3 DSP EPHA2 ERCC2 ERCC3 EXPH5 GATA6 IFT22 IVL JAG1
JAG2 KCNQ1 KDF1 KRT1 KRT10 KRT2 KRT3 KRT4 KRT5 KRT71 KRT72 KRT73 KRT74 KRT75 KRT77 KRT78 KRT79 KRT80 KRT82 KRT84 LOC100155249 LOC100515559 LOC100523123 LOC100523670 LOC100524022
LOC100525573 LOC100621351 LOC100621639 LOC100621844 LOC100626722 LOC100737483 LOC102164968 LOC106507258 LOC110255272 LOC110255312 LOC110260665 LORICRIN MAFB MED1 MYO3B MYO6 NFKBIZ PAFAH1B1 PLS1 POU2F3 RHBDF2 SCEL SLC39A2 SLC44A4 SLC4A7
SOD1 ST14 TGM1 TGM3 TMEM132E TXNIP UGCG WHRN WNT16 WNT5A
